# adult cardial valve

Organism: Drosophila melanogaster
Source: FlyBase phenotype annotations (phenotypic class, or the anatomical structure affected)

A deep fold in the posterior-most part of the adult foregut epithelium that is formed by the two inner layers of the adult proventriculus (cardia). The space between the two layers of this fold, hilus of the cardia, is filled with longitudinal muscle fibers. The cells of the epithelium are cuboidal to columnar and are vacuolate.

Genes whose perturbation gives this phenotype (5):
- mys (myospheroid): mys<11> (precursor) PMID:7601002
- wg (wingless): wg<l-12> (precursor) PMID:7601002
- arm (armadillo): arm<1> (precursor) PMID:7601002
- dpp (decapentaplegic): dpp<hs.PT> (precursor) PMID:7601002
- hh (hedgehog): hh<21> (precursor) PMID:7601002

Identifier: FBbt:00003140
Synonyms: adult cardiac valve; adult esophageal valve; adult oesophageal valve; adult stomadeal valve; adult stomodaeal valve; adult stomodeal valve
Parent terms: is a multi-tissue structure; part of adult proventriculus
